# pollen tube cell, flower

Organism: Oryza sativa
Source: Plant Cell Marker DataBase
Tissue: flower

Markers, experimental evidence (1):
- LOC4326245 (potassium channel AKT1-like): PMID 32114250

Plant Ontology: PO:0025195
